Organism: Homo sapiens
Source: DSigDB
Evidence: kinase inhibitor profiling, Roche panel

Targets (1):
- GSK3B (glycogen synthase kinase 3 beta): Ki 12.5893 nM

Compound: Kinome_2284
